# ATPase activity (GO:0016887)

Organism: Caenorhabditis elegans
Source: WormEnrichr library GO Molecular Function 2018
Set type: genes annotated to a Gene Ontology molecular function

Genes (65):
- asna-1 (ATPase asna-1)
- bmk-1 (Kinesin-like protein)
- C30F12.2 (ATPase N2B)
- cdc-48.1 (Transitional endoplasmic reticulum ATPase homolog 1)
- cdc-48.2 (Transitional endoplasmic reticulum ATPase homolog 2)
- cdc-48.3 (ATPase family protein 2 homolog)
- che-3 (Cytoplasmic dynein 2 heavy chain 1)
- dhc-1 (Dynein heavy chain, cytoplasmic)
- dhc-3 (Dynein Heavy Chain)
- dlc-1 (Dynein light chain 1, cytoplasmic)
- dlc-2 (putative dynein light chain 2, cytoplasmic)
- dlc-3 (Dynein light chain)
- dlc-4 (Dynein light chain)
- dlc-5 (Dynein light chain)
- drh-3 (Helicase ATP-binding domain-containing protein)
- dyci-1 (WD_REPEATS_REGION domain-containing protein)
- F11F1.1 (DUF148 domain-containing protein;SXP/RAL-2 family protein Ani s 5-like cation-binding domain-containing protein)
- F54D1.6 (uncharacterized protein)
- figl-1 (AAA domain-containing protein;Fidgetin-like protein 1;Spastin/Vps4 C-terminal domain-containing protein)
- hpo-18 (ATP synthase subunit epsilon, mitochondrial)
- hsp-1 (Heat shock protein hsp-1)
- hsp-3 (Heat shock 70 kDa protein C)
- hsp-4 (Endoplasmic reticulum chaperone BiP homolog;Heat shock 70 kDa protein D)
- hsp-6 (Heat shock protein hsp-6)
- hsp-70 (Heat shock protein 70)
- hsp-90 (Heat shock protein 90)
- klp-11 (Kinesin-like protein)
- klp-12 (Kinesin-like protein klp-12)
- klp-13 (Kinesin-like protein)
- klp-15 (Kinesin motor domain-containing protein)
- klp-16 (Kinesin motor domain-containing protein)
- klp-17 (Kinesin motor domain-containing protein)
- klp-18 (Kinesin motor domain-containing protein)
- klp-19 (Kinesin-like protein klp-19)
- klp-20 (Kinesin-like protein klp-20)
- klp-3 (Kinesin-like protein;Kinesin-like protein klp-3)
- klp-4 (Kinesin motor domain-containing protein)
- klp-6 (Kinesin-like protein)
- klp-7 (Kinesin-like protein)
- lex-1 (Tat-binding homolog 7)
- mac-1 (Protein mac-1)
- mei-1 (Meiotic spindle formation protein mei-1)
- mlh-1 (DNA mismatch repair protein S5 domain-containing protein)
- nsf-1 (Vesicle-fusing ATPase)
- ntp-1 (Nucleoside-triphosphatase ntp-1)
- ola-1 (Obg-like ATPase 1)
- osm-3 (Osmotic avoidance abnormal protein 3)
- pms-2 (Mismatch repair endonuclease PMS2)
- prx-1 (Peroxisomal ATPase PEX1)
- prx-6 (Peroxisomal ATPase PEX1)
- R05D3.6 (Putative ATP synthase subunit epsilon, mitochondrial)
- R09E10.5 (uncharacterized protein)
- rad-51 (DNA repair protein RAD51 homolog)
- rme-1 (Dynamin-type G domain-containing protein)
- rpt-1 (26S proteasome regulatory subunit 7)
- spas-1 (Spastin homolog)
- ssl-1 (Helicase ssl-1)
- stc-1 (Heat shock 70 kDa protein 13)
- unc-104 (Kinesin-like protein unc-104)
- unc-116 (Kinesin heavy chain)
- vab-8 (Kinesin-like protein vab-8)
- vps-4 (vesicle-fusing ATPase)
- wdr-60 (WD Repeat protein)
- xbx-1 (Cytoplasmic dynein 2 light intermediate chain 1)
- zen-4 (Kinesin-like protein)
